NAD+ catabolic process
Candida albicans SC5314, Gene Ontology annotations

The chemical reactions and pathways resulting in the breakdown of nicotinamide adenine dinucleotide (NAD+), a coenzyme that interconverts with its reduced form, NADH, in many redox and catabolic reactions.

Identifier: GO:0019677
Synonyms: NAD (oxidized) catabolic process; NAD (oxidized) catabolism; NAD (reduced) catabolic process; NAD (reduced) catabolism; NAD breakdown; NAD catabolic process
Parent terms: is a purine nucleotide catabolic process; is a pyridine nucleotide catabolic process; is a NAD+ metabolic process
Aspect: biological process
Evidence codes: IBA biological aspect of ancestor

Genes annotated directly (1):
- CAALFM_C602410WA (NAD(+) diphosphatase): involved in, IBA
